Organism: Homo sapiens
Source: Enrichr library BioPlex 2017
Set type: proteins that physically interact with the named protein or belong to its complex
Resource: http://bioplex.hms.harvard.edu/

Genes (20):
FOXK2, ABCD4, TYW1, UBB, PDE3B, FOXK1, HUS1, PDGFRA, DEPDC1, FNDC3A, ANKLE2, CTDNEP1, ACVR2B, BMPR1A, ATR, PIK3R1, CGRRF1, HELLS, NOP9, LACC1

Gene list: PDGFRB
